# E2F2 (E2F transcription factor 2)

Organism: Homo sapiens
Source: ChEA3 tissue library, endocrine glands
Content: genes co-expressed with the factor in samples of this tissue

Co-expressed genes (300):
ZNF101 CCDC150 ATCAY CDT1 TRIM73 FAAP24 CGAS SEPTIN14 RPS2P46 RPP30 LCTL H4C3 STEEP1 MPC2 ORC1 LIN28A KRT15 DUSP11 GINS3 DFFB PCLAF SPATA33 ELP4 RP11-6K23.1 ZNF417
HYCC1 TUBBP6 DBR1 CHEK1 STAG3L2 UQCRFS1P1 ANKS4B SVBP EMC3-AS1 RP11-722G7.1 PCDHGA8 SLCO1A2 ABC7-42404400C24.1 TRIM59 INTS7 INIP RP11-44F14.1 FBXO5 RFC2 RPL12P38 SGO2 FAM153CP PCDHB13 MCM10 DNAJC2
PCDHA5 AC079753.4 SNRPB2 UBA52 TAS2R4 UGT8 AGXT MS4A10 FAM9C TPH1 SERPINB5 HELLS GINS4 TIPIN PCDH11Y CATSPERG TNFRSF9 FRMD1 ICAM4 SCRG1 SNRPD3 NOCT BRF2 SH3GL3 NIM1K
CENPN ZNF329 PDE12 SFT2D3 MOSPD1 ACSL6 MRPL50P2 C4orf36 FAM110D HAUS2 DEPDC4 NKAP WFDC1 MED18 AC074019.2 RP11-346I3.2 ZNF566 ZNF562 HOXB13 TIPE3 PRXL2C ZNF93 IRGQ XRCC2 NACA3P
ZNF789 CCDC163 AP5S1 SAG SPATA31A7 MRPL55 CLEC3A KBTBD8 USHBP1 TMEM170A SAMD5 RP11-79P5.3 MAGEA6 RPS23P8 CTD-2547L16.3 AC068044.1 BRDT GBP6 CMC2 BLM ZNF20 TFDP2 TNFRSF13C EEF1B2P3 FOXD2
ZNF43 LLNLF-187D8.1 CSPG4P12 SNRPD1 SNX3 HIGD2A SPRED3 PCDHA9 SPIN4 TBC1D12 AC024592.12 STRIP2 NGDN HSPA4L ZNF716 ZNF749 MKRN9P ELOC RP11-364L4.1 AC017081.1 AC017081.3 TVP23A RP11-617J18.1 VWCE NDUFA2
METTL21A SLC25A16 TAMM41 RHBDL2 KLB NDUFS8 AC002429.5 LRRD1 CCDC162P SLC7A14 MPST HMGN2P17 SETD6 POLR1G MSI1 EIF2S2P4 MTND4P30 SENP3-EIF4A1 GIPR GTSE1 NDC80 AMMECR1 MYL5 PACRG OPA3
POC1B THG1L TPRKB CT47A12 PCDH9 ZSCAN22 PCDHB11 FBXL18 FMO3 COA8 SDE2 LRRC74BNL CEACAM22P AC010287.1 AFG2A CDC25A PABPC3 RP11-324H7.1 RP11-597D13.7 ARIH2OS MMS22L POLE3 TZMP1 GPR22 WDR76
FUT2 WDR12 LRRC19 AC098614.2 NEK2 LEAP2 KRTAP19-1 CEP152 ZNF430 BNIP3P1 SLC25A34 CTD-2026D20.3 OR7E94P TESPA1 SPINK9 STK33P1 MTPAP CTD-2568A17.1 ZCCHC10 CCNYL2 PECR SLA2 ARL10 WDHD1 ZNF121
HERC2P8 MRPS30 ZNF70 HERC2P5 DOCK8-AS1 GINS2 RIPPLY3 MRPL52 LRRC74B FRRS1L BUB3 RP11-570L14.1 MED21 RRP15 SLC36A2 CFAP418 HES2 RBBP5 TBPL1 POLR3A CNTD1 POLE CASP8 EZH2 TIPE1
SMIM31 RAD9A DYNC1LI1 HRK RRN3P3 KCNJ6 ZNF273 SMG1P7 RAB2B RP11-111M22.2 AC007040.11 BANP NHSL1 LGSN MYO15A ZNG1C COLEC12 UQCC3 FAM111B AC243587.1 HMGN2P5 METTL2B MTCO3P21 AKAP5 ZNF442
SNIP1 IFT56 ZNF440 ZNF557 PPIAP22 TRABD2A KRT18P54 FANCD2 MAGEA12 DMWD VSX1 RP11-208P4.1 PCBD2 A1BG DPPA4 PTGIR UQCRFS1 NAP1L6P HPD TMEM145 PRELID2 TYW1B ATG10 CD33 TOMM5
